# Rac 1 Cell Motility Signaling Pathway

Organism: Rattus norvegicus
Source: SMPDB, Enrichment Map gene sets
Note: members projected from human orthologs

Genes (21):
- Ralbp1 (ralA binding protein 1)
- Ccnd3 (cyclin D3)
- Mylk (myosin light chain kinase)
- Cdkn1a (cyclin-dependent kinase inhibitor 1A)
- Wasf1 (WASP family member 1)
- Vav3 (vav guanine nucleotide exchange factor 3)
- Map3k1 (mitogen-activated protein kinase kinase kinase 1)
- Cdk5 (cyclin-dependent kinase 5)
- Pld1 (phospholipase D1)
- Myl2 (myosin light chain 2)
- Pcna (proliferating cell nuclear antigen)
- Rac1 (Rac family small GTPase 1)
- Ppp1r12b (protein phosphatase 1, regulatory subunit 12B)
- Arfip2 (ARF interacting protein 2)
- Actb (actin, beta)
- Limk1 (LIM domain kinase 1)
- Pdgfra (platelet derived growth factor receptor alpha)
- Cfl1 (cofilin 1)
- Cap1 (cyclase associated actin cytoskeleton regulatory protein 1)
- Ccnd1 (cyclin D1)
- Pak1 (p21 (RAC1) activated kinase 1)

Identifier: SMP0063795
